MP_DECREASED_PANETH_CELL_NUMBER
Mus musculus, MSigDB 2026.2.Mm, Mammalian Phenotype Ontology

fewer than normal numbers of the large secretory cells containing coarse granules found at the base of the crypts of Lieberkuhn in the small intestine

Exact source: MP:0013486

Members (7):
- Cbfa2t2 (CBFA2/RUNX1 translocation partner 2)
- Htr2a (5-hydroxytryptamine (serotonin) receptor 2A)
- Mex3a (mex3 RNA binding family member A)
- Myc (Myc proto-oncogene, bHLH transcription factor)
- Spdef (SAM pointed domain containing ets transcription factor)
- Tvp23b (trans-golgi network vesicle protein 23B)
- Yipf6 (Yip1 domain family, member 6)
